# magnesium ion binding

Organism: Saccharomyces cerevisiae S288C
Source: Gene Ontology annotations
Aspect: molecular function
Evidence codes: IBA biological aspect of ancestor; IDA direct assay; IEA electronic annotation; ISS sequence or structural similarity; NAS non-traceable author statement

Binding to a magnesium (Mg) ion.

Genes annotated directly (10):
- CDC123 (cell proliferation protein CDC123): enables, IDA PMID:37507029; ISS PMID:26211610
- IRC20 (E3 ubiquitin-protein ligase IRC20): enables, NAS PMID:33202365
- GSH2 (glutathione synthase): enables, IDA PMID:12467574
- PRY1 (sterol-binding protein): enables, IDA PMID:27344972
- DUT1 (bifunctional dITP/dUTP diphosphatase): enables, IEA; IBA
- PAP1 (polynucleotide adenylyltransferase PAP1): enables, IDA PMID:17850751
- FRS2 (phenylalanine--tRNA ligase subunit alpha): enables, ISS
- YEN1 (crossover junction endodeoxyribonuclease): enables, ISS
- ERG12 (mevalonate kinase): enables, ISS
- FRS1 (phenylalanine--tRNA ligase subunit beta): enables, IEA; ISS

Genes annotated directly: enables, IEA (53):
FAS2, IDP2, DNF3, CDC19, RAD27, ENO1, DRS2, BIO4, PRS2, MTG2, PRS1, RNH1, ERR3, PCD1, PGM1, PDC1, PCM1, IDP1, THI6, PRM15, PYK2, LSC2, THI3, THG1, ENO2,
ADE12, ARO10, NEO1, HIS1, IDH1, PRS5, PDC6, PRS4, ILV2, IPP1, LYS12, LEU2, LYS5, PDC5, UTR4, PPT2, ERR1, CYR1, PGM2, DNF2, IDH2, DNF1, PXP1, IDP3, ISN1,
PPA2, ERR2, PRS3

Genes annotated directly: enables, IBA (4):
ECM31, PYP1, SER2, SRY1

Identifier: GO:0000287
Synonyms: magnesium binding; Mg binding
Parent terms: is a metal ion binding
